Gene set: Stress, Psychological
Species: Homo sapiens
Database: Harmonizome dataset DisGeNET Gene-Disease Associations
Link: https://www.disgenet.org/browser/0/1/0/C0038443
Set type: disease
Association: gene-disease associations curated from genetic association studies
Measurement: genetic association by data aggregation from genome-wide association and other genetic association studies

Genes (192):
TLR2, CAD, CALCA, CNR1, OXTR, OPRD1, IL1B, BDKRB2, CACNA1C, SLC46A1, CCL2, SERPINE1, OPRM1, NKTR, LGALS1, APP, PLAT, ELK3, FMR1, NOS3, WASF2, AVPR1A, TRIP12, POMC, LTBP3,
ADCYAP1R1, KRIT1, TLR3, NFKBIA, NPY, KRT7, ADRB2, ESR1, NUCLEOLIN, DCX, SCLY, HTR1A, IRF6, IL6, NFE2L2, SLC6A4, CALM3, ADRA2A, MBP, NUB1, IL1A, DRD3, GABRA6, SFMBT2, NOTCH1,
ACAD8, EBPL, OTX2, PRL, PLAU, HOMER1, RNF19A, OPRK1, TNFSF10, TAC1, ATR, MAPK1, TRIM9, HTR5A, TRPV1, AMY1B, AHSA1, NFKB1, IDO1, PRAP1, HTR2C, CALB1, MAPK14, SLC16A1, KCNJ6,
TPH2, GABRA2, C1QL1, AGT, KDM6B, CRHBP, NR3C1, PRKCB, FTO, GRAP2, GRIN1, HTR2A, NECTIN3, GRM5, NPSR1, DEFB103B, SMG1, CSTA, SIRT1, MCAT, CREB3, GABPA, MBOAT4, DRD4, HDAC1,
CD59, POLDIP2, EPX, KEAP1, CDH13, MEFV, MFGE8, DNMT3B, CRH, CHGA, ADCYAP1, AVP, AMY1A, HSD11B1, PRKCA, MPO, HDAC9, CRHR2, CYP21A2, AMY1C, GRIN2B, GSK3B, DRD2, VIP, XBP1,
TAL1, DST, TDO2, ABO, SSR2, CAT, REN, LINC02210-CRHR1, SLC1A1, ACHE, HDAC5, ROM1, SHBG, LBP, DNMT1, PER2, LEP, COMT, NGF, KLF6, MMP9, FKBP5, TFPI, ABCD2, ACE,
AMH, HTR1B, MAPK8, ADRB1, CRP, CRHR1, HSD11B2, TLR4, CAMKMT, CALM2, MAOA, MCPH1, BDNF, APOE, TNF, PRRT2, MNX1, DUSP2, CORT, HTR3A, EDN1, PTH, TPR, UCN, MAPK3,
CRK, PPP1R11, MECP2, NR3C2, GAL, GRIA3, S100A8, PSMG1, MORC1, INPP5K, ANK3, CALM1, DEFB103A, AIMP2, FASN, UROD, IFNG
